regulation of mitotic metaphase/anaphase transition
Sus scrofa, Gene Ontology annotations

Any process that modulates the frequency, rate or extent of the cell cycle process in which a cell progresses from metaphase to anaphase during mitosis, triggered by the activation of the anaphase promoting complex by Cdc20/Sleepy homolog which results in the degradation of Securin.

Identifier: GO:0030071
Parent terms: is a regulation of mitotic cell cycle phase transition; is a regulation of metaphase/anaphase transition of cell cycle
Regulates: regulates metaphase/anaphase transition of mitotic cell cycle
Child terms with annotated genes: negative regulation of mitotic metaphase/anaphase transition (22); positive regulation of mitotic metaphase/anaphase transition (13); regulation of mitotic cell cycle spindle assembly checkpoint (19)
Aspect: biological process
Evidence codes: IBA biological aspect of ancestor; IEA electronic annotation

Genes annotated directly (2):
- UBE2C (ubiquitin conjugating enzyme E2 C): involved in, IBA
- NEK6 (NIMA related kinase 6): involved in, IBA; IEA

Genes annotated directly: involved in, IEA (6):
CDC6, HECW2, PLK1, CDC23, CENPE, ANAPC4

Further genes annotated to more specific terms (44):
ANAPC11, ANAPC15, ANAPC5, ANAPC7, ATM, BIRC5, BUB1, BUB1B, BUB3, CDC16, CDK5RAP2, CUL3, DYNC1LI1, FBXO5, GEN1, HASPIN, IK, KLHL22, LOC100520426, LOC100625764, LOC100626661, LOC100739557, LOC110255302, LOC110255326, MAD1L1,
MAD2L1, MAD2L1BP, NDC80, NSMCE2, PRODH2, PRP4K, RAD21, RB1, SKA1, SKA3, SPDL1, TEX14, TRIP13, USP44, XRCC3, ZNF207, ZW10, ZWILCH, ZWINT
